# EVX2 (even-skipped homeobox 2)

Organism: Homo sapiens
Source: DoRothEA, low-confidence levels D and E
Confidence scale: A (highest, curated) to E (lowest, predicted from motifs or co-expression)

Confidence E, positive mode of regulation (716):
AAMP, ABCA4, ABCA7, ABCA9, ABCB1, ABI3BP, ABTB3, ACAD8, ACADM, ACSL6, ACTB, ADAM10, ADAMTS16, ADAMTS17, ADCY5, ADCY6, ADGB, ADGRG6, ADGRG7, ADGRL3, ADGRV1, ADPGK, ADPRH, AFAP1L1, AFTPH,
AGL, AHCYL2, AIM2, AIRIM, AJUBA, AKAP13, AKAP19, ALAS2, ALDH1A1, ALKAL1, ALLC, ANKRD37, ANO1, AP1B1, APBA2, APLF, APLP2, APOD, AQP2, AQP8, ARAF, ARHGAP11B, ARHGAP18, ARHGAP36, ARHGAP42,
ARHGEF10, ARHGEF18, ARHGEF28, ASB12, ASIC4, ASPH, ATP5MC2, ATXN1, B3GAT1, BACH2, BAG4, BANK1, BARHL1, BCAS1, BCR, BEND6, BLCAP, BMP7, BMPR1B, BMX, BNIP5, BPY2, BRD3, BRWD1, BTBD7,
C12orf42, C16orf78, C17orf78, C1QTNF9B, C6orf118, CABS1, CACNA1D, CACNB1, CACNG5, CAPG, CASP5, CASQ1, CATSPERB, CBLB, CCAR1, CCDC120, CCDC180, CCDC186, CCDC50, CCDC54, CCDC60, CCDC7, CCDC73, CCDC80, CCDC82,
CCL18, CCL8, CCNB1IP1, CCNB3, CCNO, CCPG1, CD9, CDC42BPA, CDH13, CDH17, CDH2, CDH7, CDK19, CECR2, CELF1, CELF2, CENPH, CEP192, CEP41, CEP76, CER1, CERS5, CFAP45, CFHR1, CFHR2,
CFHR5, CHEK2, CHST10, CHURC1, CHURC1-FNTB, CKMT1A, CKMT1B, CLASP1, CLASP2, CLEC4D, CLINT1, CLIP1, CLK1, CLRN1, CMIP, CNNM1, CNTN6, COG4, COLEC12, COLGALT2, COQ8A, CPEB1, CPLANE1, CPLX2, CRACDL,
CRAT, CRISP2, CRNN, CRYGA, CRYGC, CSAD, CSN1S1, CSNK1A1, CSNK2A3, CSRNP3, CST7, CTC1, CYP2B6, CYP2R1, DAAM2, DAW1, DCLRE1C, DDX11, DDX42, DDX52, DDX60, DEFB107B, DENND3, DENND4C, DEPDC1B,
DHX38, DLC1, DMRTA2, DNAJC21, DOCK5, DOK1, DPPA5, DRC7, DUSP11, DYNC1I2, DZANK1, ECM2, EDAR, EDC4, EEF1G, EGFLAM, EIF2AK2, EIF2AK4, EML6, ENTREP3, ERICH6B, ERMN, ERVW-1, ETV1, EVL,
FAM107B, FAM133B, FAM169A, FAM177B, FAM81B, FANCG, FASTKD5, FBXL4, FBXO2, FBXO30, FCAR, FCHSD2, FGD3, FGD5, FGF1, FIBCD1, FOXP1, FRG2, FRG2B, FRMD4B, FSAF1, FSCN3, GAS7, GC, GCH1,
GEMIN6, GHR, GHRH, GIP, GJA4, GLRA1, GLRA2, GLRB, GMFG, GNAI1, GNAS, GNG8, GOLGA5, GORAB, GOSR2, GPALPP1, GPBP1L1, GPM6A, GPR143, GPR151, GPR183, GPR87, GPRC5C, GRID1, GSAP,
GTPBP2, GTPBP8, GUCA1B, GUCY2C, H2BC9, H3C7, HAPLN3, HCRT, HEG1, HEMGN, HESX1, HEXIM2, HLA-DQA2, HNF4A, HNMT, HOXA3, HOXA9, HOXD4, HP, HS3ST3A1, HS6ST1, HTR1B, IFT88, IGDCC4, IGF2BP2,
IL1B, IL23R, INTS7, IPCEF1, IPO11, IRAK2, ITGA6, ITIH5, ITPRID2, IVNS1ABP, JMY, KATNIP, KCNAB1, KCNIP2, KCNMB3, KCNT2, KCTD10, KGD4, KIAA0586, KIN, KITLG, KLHL31, KLRC2, KLRC3, KNSTRN,
KRT10, KRT25, KRT31, KRT36, KRT80, LAMA2, LAMP1, LAMP2, LAS1L, LCE1C, LCT, LDLRAP1, LEMD2, LHFPL2, LIAT1, LIPM, LIX1, LMBR1, LNPEP, LRAT, LRBA, LRP2BP, LRRC31, LRRC63, LRRK2,
LUZP1, LYPD5, LZTS2, MACROD2, MAP1B, MAP2K7, MAP3K21, MAP4K2, MAP4K4, MAPK10, MC5R, MEF2C, MEPE, MGA, MIA2, MIER3, MMS19, MMS22L, MON1A, MPZ, MRAP2, MRGBP, MROH7, MRPS5, MS4A4A,
MSGN1, MTA2, MTMR11, MTRNR2L1, MTRNR2L6, MUC4, MUL1, MYB, MYBBP1A, MYH7B, MYL3, MYOM3, NABP2, NADK, NAGK, NAPG, NAT1, NAT2, NAV2, NBEA, NBL1, NDNF, NDUFA13, NDUFAF7, NDUFB8,
NEU3, NEURL1B, NFASC, NFIA, NGRN, NKX2-1, NLRP11, NLRP8, NMD3, NOP14, NPHP1, NPHP3, NPLOC4, NRK, NSMCE2, NTRK2, NUDCD1, NUMB, NXF2, NXF2B, OAZ3, OCRL, OGG1, OGN, OGT,
OMG, OR10G4, OR13A1, OR14I1, OR1J4, OR2G2, OR2T12, OR2Z1, OR4S2, OR51E2, OR52I1, OR52R1, OR5AC2, OR5H1, OR5J2, OR6C65, OR6K3, OR6N1, OR7D2, OR8B2, OR9I1, ORC3, PALLD, PALMD, PAQR3,
PATE2, PBRM1, PCCB, PCDH1, PCDH8, PCDHA13, PCDHB7, PCMT1, PDLIM5, PDZD2, PER3, PFAS, PFDN4, PFKFB1, PGM2L1, PHGDH, PHIP, PHKB, PHKG2, PHTF2, PIGT, PIN4, PITX1, PIWIL2, PKD1L1,
PKIB, PLCB4, PLET1, PLSCR5, PLXNC1, PMCH, PMEPA1, POLQ, POU5F1B, POU6F1, PPEF1, PPIP5K1, PPM1J, PPME1, PPP4R3B, PRAME, PRICKLE1, PRKCH, PRL, PRM2, PRODH, PRSS23, PRSS56, PSAP, PSD3,
PTDSS1, PTP4A1, PTPN12, PTPRN2, PTPRZ1, PTS, PTTG1, PYROXD1, RAB3GAP1, RAD21, RAD51AP1, RAI14, RALGAPB, RAP1A, RASAL3, RASSF8, RBM8A, RBPMS2, RCAN1, REM2, REP15, RFX3, RGS9, RHOH, RICTOR,
RIMKLA, RIMS2, RIPPLY1, RNASE6, RNF10, RNF128, RNF19A, RNF43, ROCK1, RP1, RP1L1, RPL5, RPP21, RPRM, RPS25, RTN1, RUFY2, RUFY3, RXFP1, RXYLT1, SALL4, SARM1, SASH1, SBSN, SCD5,
SCN11A, SCO1, SDAD1, SEC31B, SEC63, SEL1L3, SEMA6D, SEPTIN6, SERPINB9, SETX, SEZ6, SEZ6L2, SF3B3, SFTA3, SGIP1, SGK1, SGTA, SH3YL1, SLAMF6, SLC12A1, SLC16A14, SLC17A9, SLC18A1, SLC1A6, SLC20A2,
SLC24A1, SLC25A24, SLC26A3, SLC27A2, SLC27A4, SLC30A10, SLC31A2, SLC35A3, SLC35B2, SLC3A1, SLC46A3, SLC4A5, SLC5A1, SLC7A13, SLC7A8, SLCO1B7, SLFN13, SLU7, SMIM10L2A, SMIM7, SMR3A, SMR3B, SNAI3, SND1, SNRNP27,
SOX6, SPAG11B, SPANXA2, SPATA31A6, SPINK2, SPMIP8, SPOCD1, SPOCK1, SPOCK3, SRM, SRP72, SSUH2, SSX4B, STARD3, STIM1, STK31, SUN1, SUN5, SVIL, TAC3, TACC2, TACO1, TAF10, TAF7L, TAF9,
TAFA1, TAGLN3, TAS2R1, TAS2R8, TBC1D31, TBXT, TCAIM, TCEAL3, TDRD7, TENM4, TENT4A, TES, TFDP2, THAP5, THAP7, THOC2, THRA, THSD1, THYN1, TIAM2, TIGD6, TLK1, TLR3, TMEM131L, TMEM163,
TMEM170A, TMEM182, TMEM184A, TMEM252, TMEM26, TMEM268, TMEM273, TMEM60, TMEM69, TMEM9, TMPRSS15, TNFRSF9, TNPO1, TOB1, TOX3, TPCN1, TRAPPC3L, TRDMT1, TRDN, TRIB3, TRIM38, TRIML2, TRPM8, TSGA13, TSSK6,
TTC21A, TTLL7, TTN, TUT7, TXLNA, TYW5, UBAC2, UBE2C, UBE2H, UBL3, UBOX5, UGGT2, UGT2B10, UGT8, UNC80, UNCX, USP54, USP6NL, VNN1, VPS8, VSIG8, VTN, WDR48, WFDC2, WHRN,
WIPF2, WNT5B, XRN1, YJEFN3, YKT6, YME1L1, YWHAZ, ZBTB46, ZC3H13, ZC4H2, ZFHX3, ZFP64, ZFYVE28, ZIC4, ZMPSTE24, ZMYM1, ZNF100, ZNF107, ZNF132, ZNF195, ZNF20, ZNF202, ZNF226, ZNF239, ZNF341,
ZNF415, ZNF43, ZNF493, ZNF540, ZNF571, ZNF638, ZNF670, ZNF75A, ZNF780A, ZNF791, ZNF853, ZNHIT3, ZNRF3, ZP3, ZRANB1, ZSCAN16
